Organism: Xenopus laevis
Source: Gene Ontology annotations
Aspect: biological process
Evidence codes: IEA electronic annotation; ISS sequence or structural similarity

Genes annotated directly (2):
- rspo3.L (R-spondin 3 L homeolog): acts upstream of or within, IEA
- wnt5b.S (Wnt family member 5B S homeolog): acts upstream of or within, ISS

Further genes annotated to more specific terms (1):
vangl2.L

GO term: positive regulation of non-canonical Wnt signaling pathway
Any process that activates or increases the frequency, rate or extent of non-canonical Wnt-activated signaling pathway.
Identifier: GO:2000052
Synonyms: positive regulation of beta-catenin-independent Wnt receptor signaling pathway; positive regulation of non-canonical Wnt receptor signaling pathway; positive regulation of non-canonical Wnt receptor signalling pathway; positive regulation of non-canonical Wnt-activated signaling pathway
Parent terms: is a positive regulation of Wnt signaling pathway; is a regulation of non-canonical Wnt signaling pathway
Regulates: positively regulates non-canonical Wnt signaling pathway
Child terms with annotated genes: positive regulation of Wnt signaling pathway, calcium modulating pathway (1)
